microRNA set: ornithine decarboxylase inhibitor activity (GO:0008073)
Species: Homo sapiens
Database: miEAA, GO Annotations indirect mature

microRNAs (17):
- hsa-miR-1228-3p
- hsa-miR-222-3p
- hsa-miR-6814-5p
- hsa-miR-155-3p
- hsa-miR-320a-3p
- hsa-miR-4770
- hsa-miR-5708
- hsa-miR-92a-3p
- hsa-miR-2355-5p
- hsa-miR-711
- hsa-miR-29a-3p
- hsa-miR-6088
- hsa-miR-26b-5p
- hsa-miR-3685
- hsa-miR-10a-5p
- hsa-miR-6070
- hsa-miR-143-3p
